GO term: regulation of innate immune response
Species: Sus scrofa
Database: Gene Ontology annotations
Description: Any process that modulates the frequency, rate or extent of the innate immune response, the organism's first line of defense against infection.
Identifier: GO:0045088
Parent terms: is a regulation of response to biotic stimulus; is a regulation of defense response; is a regulation of response to external stimulus; is a regulation of immune response
Regulates: regulates innate immune response
Child terms with annotated genes: regulation of complement activation, lectin pathway (2); regulation of natural killer cell mediated immunity (29); regulation of complement activation, alternative pathway (2); positive regulation of innate immune response (196); negative regulation of innate immune response (54); regulation of respiratory burst involved in inflammatory response (2); regulation of response to type II interferon (6); regulation of type I interferon-mediated signaling pathway (28); regulation of pattern recognition receptor signaling pathway (135); regulation of antifungal innate immune response (3)
Aspect: biological process
Evidence codes: IBA biological aspect of ancestor; IEA electronic annotation

Genes annotated directly (3):
- RNF135 (ring finger protein 135): involved in, IBA; IEA
- SAMHD1 (SAM and HD domain containing deoxynucleoside triphosphate triphosphohydrolase 1): involved in, IBA; IEA
- TREM2 (triggering receptor expressed on myeloid cells 2): involved in, IBA; IEA

Genes annotated directly: involved in, IBA (5):
- A0A287B5J1
- CD300A (CD300a molecule)
- CD300C (CD300c molecule)
- CD300H (CD300H molecule)
- PTPN22 (protein tyrosine phosphatase non-receptor type 22)

Genes annotated directly: involved in, IEA (11):
APOE, DHX58, FGR, IFI35, LGALS9, N4BP1, NFE2L2, NLRC3, NMI, TIRAP, TKFC

Further genes annotated to more specific terms (289):
SMURF2 ZDHHC3 CLEC12B PTPN6 CASR USP18 INPP5D RIOK3 PLSCR1 TASL SARM1 RBM14 CD226 CHUK TIFA IFIH1 TOMM70 CD274 RNF39 USP27X RIGI TNIP3 TLR1 CLEC7A CADM1
CD46 IRF3 TBK1 MNDA RNF115 RASGRP1 PLD4 SERPINB9 IL12A NFKBIA TLR8 RIPK2 KCNK6 HSPA8 TSPAN6 DHX35 LY96 TLR9 ZNRF4 CPT1A A0A286ZSP8 DAB2IP ZNFX1 BTK PPT1
IRF1 SIN3A NR1H4 TRIM62 GPS2 NECTIN4 NFKBIZ CYBA NLRP6 TLR2 RAB11FIP2 PUM2 IRF5 A0A287BRG1 LOC100523789 PIKFYVE LATS1 TAX1BP1 CCDC134 TRIM15 TICAM2 PIM1 POLR3F ERBIN MAPKAPK3
TRIM3 DDX39A SERPING1 LAMP1 TGFB1 FAM3A LOC100519283 IL21 PIK3C3 SMPDL3B IRF7 RSAD2 MYD88 TLR5 NOP53 TNIP2 DCST1 LEP DTX4 LOC106507518 SCIMP PSPC1 OTUD4 BECN1 CEP63
NLRC5 LOC102164641 LYAR PARP9 KCNK13 KLRB1 CCDC92 PUM1 INS IPO5 BANF1 OTOP1 RAB7B PLCG2 MAPKAPK2 PARP1 LIMK2 SMPDL3A HEXIM1 TRIM6 RNF34 CLNK LRCH4 LRRC19 LGR4
LOC100158069 NEK7 SQSTM1 ZDHHC18 PIK3R1 AP1G1 F2RL1 WNT5A GIGYF2 AARS2 TRAFD1 PRKCE NFKBIL1 PIK3AP1 TIGIT STING1 NPLOC4 TLR7 SMAD6 TNFAIP3 TRAF3IP3 RASGRP4 ARRB2 EREG UBE2K
SPSB3 IKBKE LOC100519314 ZDHHC1 XRCC6 MARK4 OTULIN PRKDC NAGK LBP CFP GFI1 METTL3 ACOD1 TRIM25 ZDHHC5 KLRK1 TRAF6 LOC102165807 PHB1 SFPQ NLRP4 ABHD17A YWHAZ USP15
GBP5 TRIM56 TRIM65 PARP14 SRC MAVS RNF125 P2RX7 UNC93B1 TXK UBQLN1 ABHD8 RPS6KA3 CALHM6 POLR3B RALB YTHDF2 TARBP2 CHADL TLR10 RELA CLPB TIFAB S100A14 TLR6
HSPD1 TRIM32 IL12B NONO TRIM41 DDX41 OR6A2 MBL2 SEC14L1 KLRD1 TREX1 MMP12 ISG15 CASP6 ZBP1 NCR3 TLR4 ATG5 SLAMF6 IRAK4 CGAS ENPP3 DDX3X NR1H3 LATS2
DHX33 PPP6C GPR108 IRAK1 OAS1 WDFY1 POLR3D PPP2CA XRCC5 MFHAS1 KAT2A TRIM69 LYPLAL1 HMGB2 HERC5 MARCHF5 BRCC3 FBXL2 XIAP CACTIN NR1D1 SYK INAVA PELI2 PJA2
PYCARD TRIM21 HSP90AA1 USP38 STAT2 RTN4 LACC1 A2M TTLL12 ADCY7 USP50 DDX60 ZCCHC3 SLC15A4 SIRAL1 RNF170 OGT CDC37 HMGB1 SLC15A3 MSR1 IRAK2 GPATCH3 MUL1 ZC3HAV1
ZDHHC9 HAVCR2 TLR3 POLR3C NLRP2B TYRO3 TRIM10 TICAM1 AP3B1 TYROBP MIF PLD3 AKIRIN2 ALPK1
